Organism: Rattus norvegicus
Source: MSigDB C2, Enrichment Map gene sets
Note: members projected from human orthologs

Genes (34):
Aurkb, Brca2, Ccna2, Ccnb1, Ccnb2, Ccnd1, Ccne1, Cdc25b, Cdk1, Cdk2, Cdk4, Cdkn2a, Cenpa, Cenpf, Chek2, Cks1b, Crebbp, Esr1, Etv5, Fos, Foxm1, Gsk3a, Lama4, Map2k1, Mmp2,
Myc, Nfatc3, Onecut1, Plk1, Rb1, Skp2, Sp1, Tgfa, Xrcc1

Pathway: PID_FOXM1_PATHWAY
